Organism: Sus scrofa
Source: Gene Ontology annotations
Aspect: molecular function
Evidence codes: IBA biological aspect of ancestor; IEA electronic annotation

Genes annotated directly (6):
- MCM3AP (minichromosome maintenance complex component 3 associated protein): enables, IEA
- KAT7: enables, IBA
- KAT6A: enables, IBA
- KAT2A: enables, IBA; IEA
- EP300 (E1A binding protein p300): enables, IEA
- KAT2B: enables, IBA

Further genes annotated to more specific terms (7):
- BRD1 (bromodomain containing 1)
- GTF3C4 (general transcription factor IIIC subunit 4)
- JADE1 (jade family PHD finger 1)
- CREBBP (CREB binding protein)
- MEAF6 (MYST/Esa1 associated factor 6)
- BRPF3 (bromodomain and PHD finger containing 3)
- ACRBP (acrosin binding protein)

GO term: histone H3 acetyltransferase activity
Catalysis of the reaction: acetyl-CoA + histone H3 = CoA + acetyl-histone H3.
Identifier: GO:0010484
Synonyms: H3 histone acetylase activity; H3 histone acetyltransferase activity
Parent terms: is a histone acetyltransferase activity
Child terms with annotated genes: histone H3K14 acetyltransferase activity (7); histone H3K9 acetyltransferase activity (2); histone H3K18 acetyltransferase activity (2); histone H3K27 acetyltransferase activity (2); histone H3K122 acetyltransferase activity (1)
